GO term: acetaldehyde dehydrogenase (NAD+) activity
Species: Bos taurus
Database: Gene Ontology annotations
Description: Catalysis of the reaction: acetaldehyde + NAD+ + H2O = acetate + NADH + 2 H+.
Identifier: GO:0140087
Parent terms: is a aldehyde dehydrogenase (NAD+) activity
Aspect: molecular function
Evidence codes: IDA direct assay; IEA electronic annotation; ISS sequence or structural similarity

Genes annotated directly (4):
- ALDH1A1 (aldehyde dehydrogenase 1 family member A1): enables, ISS; IEA
- ALDH1B1 (aldehyde dehydrogenase 1 family member B1): enables, IEA
- ALDH2 (aldehyde dehydrogenase 2 family member): enables, IDA PMID:1449496
- ALDH9A1 (aldehyde dehydrogenase 9 family member A1): enables, ISS; IEA
